microRNA set: regulation of ceramide biosynthetic process (GO:2000303)
Species: Mus musculus
Database: miEAA, GO Annotations indirect mature

microRNAs (46):
- mmu-miR-291a-3p
- mmu-miR-1896
- mmu-miR-466k
- mmu-miR-511-3p
- mmu-miR-3065-5p
- mmu-miR-466a-5p
- mmu-miR-466i-5p
- mmu-miR-466p-5p
- mmu-miR-290a-5p
- mmu-miR-467f
- mmu-miR-495-3p
- mmu-miR-466i-3p
- mmu-miR-212-5p
- mmu-miR-1192
- mmu-miR-3082-5p
- mmu-miR-467g
- mmu-miR-10a-5p
- mmu-miR-105
- mmu-miR-339-5p
- mmu-miR-1198-5p
- mmu-miR-466d-5p
- mmu-miR-292a-5p
- mmu-miR-297b-3p
- mmu-miR-302a-3p
- mmu-miR-3087-3p
- mmu-miR-466a-3p
- mmu-miR-295-3p
- mmu-miR-1981-5p
- mmu-miR-302d-3p
- mmu-miR-329-3p
- mmu-miR-1971
- mmu-miR-706
- mmu-miR-294-3p
- mmu-miR-302b-3p
- mmu-miR-3470b
- mmu-miR-1187
- mmu-miR-466e-3p
- mmu-miR-5125
- mmu-miR-466e-5p
- mmu-miR-3110-5p
- mmu-miR-30e-5p
- mmu-miR-362-3p
- mmu-miR-10b-5p
- mmu-miR-466d-3p
- mmu-miR-669f-3p
- mmu-miR-466l-5p
